GO term: neurogenesis
Species: Rattus norvegicus
Database: Gene Ontology annotations
Description: Generation of cells within the nervous system.
Identifier: GO:0022008
Synonyms: nervous system cell generation
Parent terms: is a cell differentiation; part of nervous system development
Child terms with annotated genes: gliogenesis (326); generation of neurons (1370)
Aspect: biological process
Further genes annotated only to more specific terms: 1477
Evidence codes: IBA biological aspect of ancestor; IEA electronic annotation; IEP expression pattern; IMP mutant phenotype; ISO sequence orthology; ISS sequence or structural similarity

Genes annotated directly (15):
- Cdkn2a (cyclin-dependent kinase inhibitor 2A): involved in, IEP PMID:19114593
- Cxcr4 (C-X-C motif chemokine receptor 4): involved in, IMP PMID:18434527; IBA
- Dagla (diacylglycerol lipase, alpha): acts upstream of or within, ISS; ISO | involved in, IBA
- Hap1 (huntingtin-associated protein 1): involved in, IBA; ISO
- Lmnb1 (lamin B1): involved in, IEP PMID:17432957
- Lpar1 (lysophosphatidic acid receptor 1): involved in, IEP PMID:9753172; IBA
- Nell2 (neural EGFL like 2): involved in, IMP PMID:32597395
- Nfix (nuclear factor I X): acts upstream of or within, ISO | involved in, ISO
- Nkx6-1 (NK6 homeobox 1): involved in, IMP PMID:18687784
- Nr5a2 (nuclear receptor subfamily 5, group A, member 2): involved in, ISS; ISO
- Ntn5 (netrin 5): involved in, ISS; ISO
- Pcsk1 (proprotein convertase subtilisin/kexin type 1): involved in, IEP PMID:18781386
- Pcsk9 (proprotein convertase subtilisin/kexin type 9): involved in, IEP PMID:12552133; IEA; ISO
- Rita1 (RBPJ interacting and tubulin associated 1): involved in, ISS
- Wdr62 (WD repeat domain 62): involved in, IBA; IEA; ISO

Genes annotated directly: acts upstream of or within, ISO | involved in, IBA (7):
- Omp (olfactory marker protein)
- Tacc2 (transforming, acidic coiled-coil containing protein 2)
- Tacc3 (transforming, acidic coiled-coil containing protein 3)
- Htt (huntingtin)
- Daglb (diacylglycerol lipase, beta)
- Prdm12 (PR/SET domain 12)
- Fgf13 (fibroblast growth factor 13)

Genes annotated directly: acts upstream of or within, ISO (46):
- Ulk4 (unc-51 like kinase 4)
- Abcb1a (ATP binding cassette subfamily B member 1A)
- Tacc1 (transforming, acidic coiled-coil containing protein 1)
- Neurog1 (neurogenin 1)
- Nup133 (nucleoporin 133)
- Eva1a (eva-1 homolog A, regulator of programmed cell death)
- Grin2a (glutamate ionotropic receptor NMDA type subunit 2A)
- Abcb1b (ATP-binding cassette, sub-family B member 1B)
- Prdm13 (PR/SET domain 13)
- Hmga1 (high mobility group AT-hook 1)
- Foxg1 (forkhead box G1)
- Psen1 (presenilin 1)
- Elp6 (elongator acetyltransferase complex subunit 6)
- Atp1a3 (ATPase Na+/K+ transporting subunit alpha 3)
- Cep120 (centrosomal protein 120)
- Dbndd2 (dysbindin domain containing 2)
- Prdm16 (PR/SET domain 16)
- Ttyh1 (tweety family member 1)
- Nfia (nuclear factor I/A)
- Prdm8 (PR/SET domain 8)
- Etv6 (ETS variant transcription factor 6)
- Neurog2 (neurogenin 2)
- Phgdh (phosphoglycerate dehydrogenase)
- Coq7 (coenzyme Q7, hydroxylase)
- Tlr4 (toll-like receptor 4)
- Npc1 (NPC intracellular cholesterol transporter 1)
- Ptbp1 (polypyrimidine tract binding protein 1)
- Lhx2 (LIM homeobox 2)
- Nfib (nuclear factor I/B)
- Eomes (eomesodermin)
- Bcl7a (BAF chromatin remodeling complex subunit BCL7A)
- Smarce1 (SWI/SNF related BAF chromatin remodeling complex subunit E1)
- Dorip1 (dopamine receptor interacting protein 1)
- Ankrd11 (ankyrin repeat domain 11)
- Fam168b (family with sequence similarity 168, member B)
- Prdm6 (PR/SET domain 6)
- Naglu (N-acetyl-alpha-glucosaminidase)
- Rarb (retinoic acid receptor, beta)
- Myd88 (MYD88, innate immune signal transduction adaptor)
- Xrcc2 (X-ray repair cross complementing 2)
- Ift20 (intraflagellar transport 20)
- Fabp7 (fatty acid binding protein 7)
- Smarca4 (SWI/SNF related BAF chromatin remodeling complex subunit ATPase 4)
- Abcg2 (ATP binding cassette subfamily G member 2)
- Hspa12a (heat shock protein family A (Hsp70) member 12A)
- Abcc1 (ATP binding cassette subfamily C member 1)

Genes annotated directly: involved in, IEA (5):
- Nav2 (neuron navigator 2)
- Cfh (complement factor H)
- Nav3 (neuron navigator 3)
- Lrp8 (LDL receptor related protein 8)
- Nav1 (neuron navigator 1)

Genes annotated directly: involved in, ISO (8):
- Ccnyl1 (cyclin Y-like 1)
- Cln5 (CLN5 lysosomal BMP synthase)
- Kat5 (lysine acetyltransferase 5)
- Marcks (myristoylated alanine rich protein kinase C substrate)
- Slc1a1 (solute carrier family 1 member 1)
- Spock1 (sparc/osteonectin, cwcv and kazal like domains proteoglycan 1)
- Tuba1a (tubulin, alpha 1A)
- Wnt5a (Wnt family member 5A)

Genes annotated directly: involved in, ISS; IEA; ISO (5):
- Cdk5rap2 (CDK5 regulatory subunit associated protein 2)
- Ephb1 (Eph receptor B1)
- Ndufs2 (NADH:ubiquinone oxidoreductase core subunit S2)
- Chac1 (ChaC glutathione-specific gamma-glutamylcyclotransferase 1)
- Dchs1 (dachsous cadherin-related 1)

Genes annotated directly: involved in, IEA; ISO (13):
Ascl1, Cachd1, Ercc6, Fat4, Ftsj1, Kat8, Mesp1, Rogdi, Six1, Tbx2, Vxn, Wnt1, Wnt3a

Genes annotated directly: involved in, IBA (19):
Btbd2 Fgf1 Fgf10 Fgf11 Fgf12 Fgf14 Fgf16 Fgf17 Fgf18 Fgf19 Fgf2 Fgf20 Fgf23 Fgf3 Fgf4 Fgf5 Fgf7 Fgf9 Trak2

Shown not to apply (1):
Kiaa0319
